GO term: spermidine metabolic process
Species: Homo sapiens
Database: Gene Ontology annotations
Description: The chemical reactions and pathways involving spermidine, N-(3-aminopropyl)-1,4-diaminobutane.
Identifier: GO:0008216
Synonyms: spermidine metabolism
Parent terms: is a polyamine metabolic process
Child terms with annotated genes: spermidine biosynthetic process (3); spermidine catabolic process (2)
Aspect: biological process
Evidence codes: IBA biological aspect of ancestor; IDA direct assay

Genes annotated directly (1):
- DHPS (deoxyhypusine synthase): involved in, IDA PMID:23525104; IBA

Further genes annotated to more specific terms (4):
- PAOX (polyamine oxidase)
- SRM (spermidine synthase)
- AMD1 (adenosylmethionine decarboxylase 1)
- ODC1 (ornithine decarboxylase 1)
